iModulon: RsmA iModulon
Species: Pseudomonas aeruginosa PAO1
Database: iModulonDB, dataset precise411
Regulator: RsmA
Function: 2-ketogluconate metabolism
Category: Carbon Source Utilization
Overlap with the known regulon: precision 78%, recall 47%
Method: independent component analysis of an RNA expression compendium
Expression variance explained: 0.84%

Member genes:
- PA1746: hypothetical protein [Function unknown]
- PA4128: 2,4-dihydroxyhept-2-ene-1,7-dioic acid aldolase [Carbohydrate transport and metabolism]
- PA4129: hypothetical protein [Function unknown]
- PA4130: sulfite/nitrite reductase [Energy production and conversion]
- PA4131: iron-sulfur protein [Energy production and conversion]
- PA4132: hypothetical protein [Transcription]
- PA4133: cbb3-type cytochrome C oxidase subunit I [Energy production and conversion]
- PA4134: hypothetical protein
- PA5383: hypothetical protein [Function unknown]
